Organism: Homo sapiens
Source: Harmonizome dataset GO Cellular Component Annotations
Set type: cellular component
Association: gene-cellular component associations from curated gene annotations
Measurement: association by literature curation

Genes (14):
- SCN10A (sodium voltage-gated channel alpha subunit 10)
- SCN11A (sodium voltage-gated channel alpha subunit 11)
- SCN1A (sodium voltage-gated channel alpha subunit 1)
- SCN1B (sodium voltage-gated channel beta subunit 1)
- SCN2A (sodium voltage-gated channel alpha subunit 2)
- SCN2B (sodium voltage-gated channel beta subunit 2)
- SCN3A (sodium voltage-gated channel alpha subunit 3)
- SCN3B (sodium voltage-gated channel beta subunit 3)
- SCN4A (sodium voltage-gated channel alpha subunit 4)
- SCN4B (sodium voltage-gated channel beta subunit 4)
- SCN5A (sodium voltage-gated channel alpha subunit 5)
- SCN7A (sodium voltage-gated channel alpha subunit 7)
- SCN8A (sodium voltage-gated channel alpha subunit 8)
- SCN9A (sodium voltage-gated channel alpha subunit 9)

Gene set: voltage-gated sodium channel complex
A sodium channel in a cell membrane whose opening is governed by the membrane potential. (Gene Ontology, GO_0001518)
Link: http://amigo.geneontology.org/amigo/term/GO:0001518
